# HP_PERIUNGUAL_ERYTHEMA

Organism: Homo sapiens
Source: MSigDB 2026.2.Hs, Human Phenotype Ontology

Periungual erythema. Erythema (redness of the skin caused by hyperemia in superficial capillaries) in the region surrounding a fingernail or toe nail. []

Members (6):
STING1, TREX1, MBTPS2, FCGR2B, FCGR2A, DNASE1

Exact source: HP:0033425
